microRNA set: VPS16
Species: Homo sapiens
Database: miEAA, miRTarBase mature

microRNAs (1):
hsa-miR-335-5p
